# H3K4me3 testis mm9

Organism: Mus musculus
Source: Enrichr library ENCODE Histone Modifications 2015
Set type: genes marked by a histone modification in a cell type, from ChIP-seq
Resource: http://genome.ucsc.edu/ENCODE/downloads.html

Genes (1999):
1110036E04Rik, 1110038F14Rik, 1700001D01Rik, 1700003H04Rik, 1700003M07Rik, 1700006F04Rik, 1700016P04Rik, 1700018A04Rik, 1700020G17Rik, 1700020N18Rik, 1700022A22Rik, 1700024B18Rik, 1700025C18Rik, 1700025G04Rik, 1700027H10Rik, 1700028I16Rik, 1700028J19Rik, 1700028P15Rik, 1700034E13Rik, 1700034G24Rik, 1700049L16Rik, 1700051A21Rik, 1700052I22Rik, 1700054K19Rik, 1700055C04Rik,
1700094J05Rik, 1700096K18Rik, 1700109H08Rik, 1700110C19Rik, 1700112H15Rik, 1700120C14Rik, 1700125H03Rik, 1810021B22Rik, 1810044D09Rik, 2210417A02Rik, 2310001H17Rik, 2310009B15Rik, 2310034G01Rik, 2410004I01Rik, 2410006H16Rik, 2610008E11Rik, 2610035D17Rik, 2610306M01Rik, 2610318N02Rik, 2610524H06Rik, 2810021J22Rik, 2810405F15Rik, 2900041M22Rik, 2900076A07Rik, 2900097C17RIK,
3010001F23Rik, 3110001I22RIK, 3830408C21Rik, 4632415L05Rik, 4921513I03Rik, 4921525O09Rik, 4930404A05Rik, 4930404H11Rik, 4930423M02Rik, 4930425K10Rik, 4930428E07Rik, 4930433I11Rik, 4930444F02Rik, 4930444P10Rik, 4930447N08Rik, 4930453L07Rik, 4930465M20Rik, 4930474N05Rik, 4930486F22Rik, 4930486I03Rik, 4930509E16Rik, 4930524B15Rik, 4930528P14Rik, 4930542C21Rik, 4930553E22Rik,
4930555B11Rik, 4930556G01Rik, 4930565D16Rik, 4930570G19Rik, 4930578E11Rik, 4930591A17Rik, 4930599N23Rik, 4931440J10Rik, 4933400L20Rik, 4933402J15Rik, 4933404O12Rik, 4933405D12Rik, 4933408J17Rik, 4933424G05Rik, 4933430H16Rik, 4933433G15Rik, 5530601H04Rik, 5730405O15Rik, 5730522E02Rik, 6230400D17Rik, 6430571L13Rik, 9230116N13Rik, 9330159M07Rik, 9330175M20Rik, 9430038I01Rik,
9530036O11Rik, 9530080O11Rik, A230070E04Rik, A330023F24Rik, A330041J22Rik, A630001G21Rik, A830018L16Rik, A930001C03Rik, A930011G23Rik, A930015D03Rik, AA387883, AA388235, Abca15, Abca4, Abca9, Abcb4, Abcb6, Abcc9, Abraxas1, Acaa1b, Accs, Acot1, Acot4, Acox1, Acox3,
Actn4, Actr1b, Actr3b, Adad2, Adam23, Adam30, Adamts15, Adamts6, Adamtsl4, Adat2, Adcy4, Adgra1, Adgrl4, Adi1, Adipor2, Adora3, AF366264, AF529169, Afg1l, Agfg2, Ago1, Agpat2, Ahdc1, Ahr, AI314180,
AI316807, AI317395, AI413582, AI464131, AI467606, AI661453, Aif1l, Aifm1, Ajuba, AK129341, Akain1, Akap5, Akap8, Akr1e1, Aldh16a1, Aldh1a3, Aldh1l1, Aldh3a2, Alg14, Alkal1, Alkal2, Alox12, Alox15, Amer1, Anapc4,
Ankdd1b, Ankef1, Ankrd27, Ano3, Antkmt, Antxr2, Anxa1, Anxa3, Ap1m1, Ap1m2, Ap4e1, Apc, Apmap, Aprt, Aqp3, Areg, Arf2, Arf3, Arhgap11a, Arhgap28, Arhgap33, Arhgap35, Arhgap4, Arhgap42, Arl14epl,
Armc6, Armcx4, Arpc3, Arpc5l, Arpin, Ascc2, Ascl4, Ash2l, Asns, Asrgl1, Aste1, Asz1, Atad1, Atf7, Atf7ip, Atg4c, Atosa, Atox1, Atp11b, Atp13a1, Atp2c1, Atp5mj, Atp6v0b, Atp6v1a, Atp6v1h,
Atp8a2, Atp8b5, Atxn10, AU023871, Aurkc, AW209491, B230119M05Rik, B3glct, B4galnt2, B4galnt3, B4galt7, B930059L03Rik, Banf1, Batf, Bbs12, Bbs4, Bbs5, BC003331, BC005561, BC005764, BC018507, BC028528, BC029722, BC031181, BC048502,
BC051142, BC053749, Bdkrb2, Bhlha15, Bhmt2, Bicdl2, Bin2, Bkgd, Bmper, Bmpr1b, Bmyc, Bod1l, Bola2, Borcs8, Bpgm, Bpifa3, Brd9, Brinp2, Brms1, Btbd7, Bub3, Bvht, C130021I20Rik, C1ql3, C1ql4,
C1qtnf2, C1qtnf4, C2cd5, C330024D21Rik, C77370, C87436, Ca12, Ca5b, Ca7, Cacna1i, Calb2, Calcrl, Calml4, Camk1, Camk2n1, Camkmt, Capn5, Capns1, Carf, Cask, Casp3, Castor1, Castor2, Catsper4, Cbr1,
Cbx5, Cbx8, Ccdc117, Ccdc126, Ccdc159, Ccdc160, Ccdc191, Ccdc68, Ccdc86, Ccdc88a, Ccdc92, Cchcr1, Cckbr, Ccnd3, Ccng2, Ccnh, Ccno, Ccnt1, Ccz1, Cd1d1, Cd274, Cd3e, Cd46, Cd55, Cd55b,
Cd8b1, Cdc16, Cdc37, Cdh2, Cdh22, Cdkal1, Cdkl1, Cdyl, Cdyl2, Cenatac, Cenpk, Cenpm, Cep112, Cep120, Cep162, Cep41, Cep63, Cers6, Cetn3, Cfap157, Cfap210, Cfap263, Cfap300, Cfap44, Cfap65,
Cftr, Cggbp1, Cgref1, Cgrrf1, Chac1, Chchd3, Chchd4, Chmp2b, Chmp4c, Chn2, Chpf2, Chrdl1, Chrm2, Chrna4, Chrna7, Chrnb2, Chsy1, Churc1, Cib2, Cidea, Cimip5, Cipc, Cirbp, Cldn1, Cldn34c1,
Cldn6, Clic1, Clip3, Clk4, Clstn1, Clstn2, Cltb, Clxn, Cmtr2, Cnksr1, Cnnm2, Cnot12, Cnst, Cntn4, Cntnap3, Col11a1, Col12a1, Col24a1, Col25a1, Col27a1, Commd5, Comtd1, Cope, Copg2, Copz1,
Coq3, Coro1b, Cox11, Cox8c, Cpeb2, Cpeb3, Crebl2, Crot, Crtc1, Cryl1, Cs, Cse1l, Csnk1a1, Csnk2a2, Csrnp2, Cst8, Cstf1, Cstf2, Cstpp1, Cth, Ctnnbip1, Cutal, Cwf19l2, Cxcl1, Cxcl16,
Cxcr4, Cxxc1, Cxxc5, Cyp20a1, Cyp26a1, Cyp27a1, Cyp2s1, Cyp4f13, Cyp4f17, Cyp4x1, Cyp51, D130043K22Rik, D1Pas1, D630003M21Rik, D630045J12Rik, D7Ertd143e, Dach2, Dagla, Dapk1, Daw1, Dchs1, Dclk2, Dcps, Dcun1d2, Dcun1d4,
Ddit3, Ddit4, Ddx23, Ddx27, Ddx46, Ddx54, Ddx60, Dedd, Defb29, Dennd4a, Depdc7, Deptor, Desi2, Dgat1, Dgkg, Dglucy, Dhfr, Dhrs11, Dhrs13, Dhx33, Dhx37, Diaph3, Dip2a, Dkk1, Dlat,
Dlg3, Dll1, Dmac1, Dmac2, Dmap1, Dmc1, Dmrt2, Dmrtb1, Dnaaf3, Dnah1, Dnah6, Dnai3, Dnaja2, Dnajc16, Dnajc28, Dnajc6, Dnm1, Dnttip2, Doc2a, Doc2b, Dock1, Dok7, Dpagt1, Dpep3, Dph6,
Dpp7, Dpp8, Dppa5a, Dpyd, Drc2, Dscam, Dsel, Dstn, Dusp2, Dusp22, Dydc1, Dym, Dynlt5, Dyrk3, E030011O05Rik, E130006D01Rik, E130304I02Rik, E2f6, E330013P04Rik, E330017L17Rik, E330020D12Rik, Eaf2, Ebag9, Ech1, Eci3,
Edc4, Efcab12, Efcab6, Efcab7, Egfem1, Ehbp1, Ehd3, Eid2, Eif3c, Eif3l, Eif4e3, Elapor1, Elapor2, Elavl2, Elf1, Emc9, Emilin1, Eml3, Endod1, Eno2, Enpep, Entpd3, Entrep3, Epb41l4a, Epg5,
Epha3, Epha4, Ephb3, Epn3, Eps8l2, Epo, Erap1, Ercc5, Ereg, Eri3, Erich3, Espl1, Esr2, Ethe1, Etv5, Eva1c, Exoc2, Exoc4, Exosc6, Exosc8, Extl1, F2rl1, Faap24, Fadd, Faiml,
Fam131c, Fam135b, Fam168a, Fam171b, Fam174c, Fam184a, Fam228a, Fam3a, Fam3c, Fam50b, Fam89a, Far1, Fars2, Farsb, Fasn, Fbn2, Fbrsl1, Fbxl21, Fbxl3, Fbxl4, Fbxo25, Fbxo41, Fbxo48, Fbxw10, Fbxw17,
Fchsd1, Fes, Fgr, Fhit, Fibcd1, Fibin, Flad1, Flicr, Flrt2, Flrt3, Flt3, Flt3l, Flywch2, Fmnl1, Fn1, Fn3k, Fnbp1l, Fndc3c1, Fndc4, Fntb, Fosl2, Foxj2, Foxo4, Foxo6, Foxr1,
Foxred2, Frmd3, Frmd6, Frmd8, Frs2, Fry, Fsd1, Fsd1l, Fst, Fstl3, Ftmt, Fundc2b, Fut1, FUT10, Fzr1, G6pdx, Gabra1, Gabre, Gal, Galnt14, Galnt18, Galnt9, Ganc, Gapdh, Garem1,
Gata3un, Gbf1, Gbp2, Gbx2, Gcc2, Gch1, Gdap1, Gdap2, Gdf7, Gem, Gemin6, Gemin7, Gemin8, Gfm1, Gfod2, Gfra1, Gfra2, Gfus, Ggct, Ggnbp1, Gins1, Gins3, Gja3, Gja4, Gjb1,
Gjd2, Gk5, Glb1l2, Glcci1, Gldn, Glipr2, Glt1d1, Gltp, Gm10532, Gm10549, Gm11978, Gm12522, Gm13031, Gm15455, Gm1653, Gm16894, Gm20257, Gm21276, Gm4285, Gm5089, Gm5091, Gm5134, Gm5148, Gm5901, Gm6034,
Gm6787, Gm6981, Gm7444, Gm973, Gm9767, Gm9839, Gm9895, Gmds, Gml, Gnaz, Gnb4, Gnptab, Golga1, Gorab, Gpat2, Gpr108, Gpr137b-ps, Gpr155, Gpr68, Gprasp3, Gprc5a, Gprc5c, Gprin1, Gpt2, Gpx7,
Gpx8, Grb7, Gria2, Grid1, Grin1, Grina, Grip1os2, Grk2, Grk3, Gsdmd, Gsta4, Gstcd, Gstm5, Gsto2, Gstp1, Gstz1, Gtf2a1l, Gtf2b, Gtf2f2, Gtf2h4, Gtpbp4, Gulo, Gusb, Gxylt2, H2-L,
H2-M3, H2-Q4, H2ac10, H2ac12, H2ac25, H2ac4, H2bc13, H2bc15, H2bc22, H2bc7, H3c10, H3c13, H3c2, H3c4, H3c6, H3c8, H4c14, H4c4, Hacd4, Hadh, Harbi1, Haus2, Hcfc1r1, Hcn3, Hdac11,
Hdac8, Hdgfl2, Hdhd3, Hdx, Hells, Helq, Hey1, Hgh1, Hhip, Hint3, Hip1, Hmcn1, Hmga2, Hmx2, Hoxa5, Hoxd13, Hoxd3os1, Hps6, Hrh3, Hs1bp3, Hs3st6, Hsbp1, Hsd17b10, Hsd17b11, Hspa12b,
Hspb1, Hspbp1, Htr1f, Hyal2, Hydin, Hykk, Ice2, Idh3a, Idh3g, Ifit1bl2, Ifitm10, Ifitm7, Ift25, Ift56, Ift57, Ift70a1, Ift70a2, Imp3, Igfbp3, Igsf10, Ikzf2, Il10ra, Il12rb2, Il1r1, Il31,
Il4i1b, Ildr1, Ilf2, Inava, Ing4, Ino80b, Ino80c, Inpp5b, Insyn1, Ints9, Ipo11, Ipo7, Iqcf1, Iqgap3, Iqsec1, Irak3, Irak4, Irf2bp1, Irf4, Irgm1, Isg20, Isl1, Itfg1, Itfg2, Itga11,
Itga2, Itga8, Itga9, Itgb4, Itgb5, Itgbl1, Itpk1, Jdp2, Jmjd1c, Kank4, Kansl2, Kantr, Kash5, Kat14, Kat5, Katnal2, Kbtbd12, Kbtbd4, Kbtbd6, Kbtbd7, Kcna4, Kcnb1, Kcnc4, Kcng3, Kcnh1,
Kcnh7, Kcnip4, Kcnj11, Kcnj6, Kcnj8, Kcnk5, Kcnq1, Kcns1, Kcnt2, Kctd16, Kdr, Kidins220, Kif11, Kif15, Kif19a, Kif22, Kif4-ps, Kif5c, Kif6, Sco1, Klf14, Klf8, Klhl13, Klhl29, Klhl32,
Klhl36, Kpna3, Krcc1, Kremen2, Krt222, Krt27, Krt7, Krt8, Krtcap2, Ksr1, Ksr2, Ky, Kyat3, L3mbtl4, Lama3, Larp6, Lbx1, Ldaf1, Ldhd, Ldlrad3, Ldoc1, Lelp1, Leng8, Leprot, Letm1,
Lgalsl, Lhx3, Lhx5, Lims2, Lin28b, Lin7b, Lipg, Tbx1, Lmod2, Lmtk2, Lncbate3, LOC666331, Lpar1, Lpar4, Lpcat1, Lpin2, Lratd1, Lrch2, Sap25, Lrfn1, Lrfn3, Lrif1, Lrig2, Lrp3, Lrpap1,
Lrrc14, Lrrc15, Lrrc23, Lrrc34, Lrrc51, Lrrc57, Lrrc63, Lrrd1, Lrtm2, Lsamp, Lsm5, Lss, LTO1, Lxn, Ly75, Lynx1, Lypd4, Lyrm2, Lyrm4, Lysmd3, Lzic, M1ap, Macrod1, Mad2l1, Maff,
Magi2, Magoh, Mak16, Man2c1, Maneal, Map2k1, Map2k3os, Map3k2, Map3k3, Map4k2, Mapk1, Mapk1ip1l, Mapk7, Marchf11, Marchf8, Marchf9, Marveld2, Marveld3, Mast1, Matcap2, Matk, Mbd1, Mblac1, Mbnl3, Mc5r,
Mcidas, Mcm3, Mcmbp, Mcoln3, Mcrip2, Mctp1, Mctp2, Mcts1, Med4, Med6, Megf10, Megf8, Mei1, Mei4, Meikin, Meis1, Mertk, Met, Metap1, Metrn, Mettl13, Mettl15, Mettl24, Mettl27, Mfap1a,
Mfn2, Mfsd2b, Mfsd6, Mgat5b, Mgmt, Mia2, Miat, Micu1, Mideas, Mier2, Miga1, Minar2, Minpp1, Mir100hg, Mir128-2, Mir129-2, Mir143, Mir181a-1, Mir1893, Mir1981, Mir199a-2, Mir199b, Mir200c, Mir291a, Mir344b,
Mir34b, Mir5122, Mir5132, Mir5133, Mir574, Mir762, Mir99ahg, Mirlet7i, Mis18bp1, Mix23, Mlec, Mlh3, Mllt11, Mmadhc, Mme, Mmp15, Mmp28, Mob2, Mob3a, Mob3c, Mon1b, Morf4l2, Mov10l1, Mpv17l2, Mpzl3,
Mr1, Mrap2, Mre11a, Mrm1, Mrpl24, Mrpl27, Mrpl30, Mrpl48, Mrps5, Mrrf, Mrtfb, Msh2, Msl3l2, Msrb3, Mst1r, Msx1, Msx2, Mtcp1, Mterf4, Mtln, Mtmr11, Mtmr4, Mtmr9, Mtrf1, Mturn,
Mtus2, Mtx3, Mvp, Mxi1, Myb, Mybl2, Myh11, Myl1, Myl12b, Myl6, Myl9, Myo3a, Myo5a, Myo5b, Myog, N4bp2l1, Naa11, Naa16, Naaa, Naalad2, Nagk, Nans, Nap1l3, Napg, Nat8f4,
Naxe, Nck1, Nckap1, Nckap5, Ncs1, Ndc1, Ndfip1, Ndrg4, Ndufa10, Ndufa8, Ndufaf1, Ndufb10, Ndufb6, Ndufb7, Nedd8, Nek5, Nell1, Nell1os, Nemp2, Neurog1, Nfasc, Nfatc1, Nfatc2, Nfe2, Nfkb1,
Nfkbie, Nhej1, Nhlrc1, Nhlrc3, Nhsl1, Nipal1, Nipal2, Nipal4, Nipsnap1, Nipsnap2, Nkapl, Nkx2-6, Nkx3-1, Nkx3-2, Nkx6-2, Nmb, Nme4, Nme6, Nme8, Nmral1, Nmt1, Nmt2, Nnat, Noazfp, Nobox,
Noct, Nod1, Nol10, Nol3, Nop16, Noxa1, Noxred1, Npas3, Npat, Npl, Nqo1, Nr1h3, Nr4a1, Nrde2, Nrros, Nsfl1c, Nsun3, Nt5c, Nt5c1b, Ntaq1, Ntn4, Ntsr1, Nudcd1, Nudt14, Nudt5,
Nup58, Nup62, Nusap1, Nvl, Nxph3, Oas1b, Oasl1, Oca2, Ogdhl, Ogfod3, Olfm3, Olfml1, Olfml2b, Optn, Otos, Otud5, Otud6a, P2rx4, P2ry1, P2ry2, P3h2, Pabir3, Pabpc5, Pacc1, Pacrgl,
Pacsin1, Padi2, Padi3, Paf1, Paics, Paip1, Paip2, Pak2, Pak3, Pamr1, Panx3, Paqr4, Paqr5, Paqr8, Pard6b, Parp11, Parp2, Pasd1, Patj, Pawr, Pax6, Pbdc1, Pcca, Pcdh10, Pcdha12,
Pcdha6, Pcdhac1, Pcdhb12, Pcdhgb2, Pcdhgb8, Pced1b, Pcgf6, Pcid2, Pcmtd2, Pcnx2, Pcnx3, Pcolce2, Pcsk2, Pcsk7, Pdcd2, Pdcl2, Pdcl3, Pde1b, Pde1c, Pde4dip, Pde6d, Pde7b, Pdgfd, Pdgfrb, Pdha1,
Pdk4, Peak1, Pear1, Peg12, Pex11a, Pex14, Pex5l, Pfdn1, Pfkp, Pgap2, Pgbd1, Pgbd5, Pgghg, Pgpep1l, Pgr15l, Pheta1, Phf19, Phf7, Phldb3, Phpt1, Pias4, Pick1, Pigg, Pigo, Pih1d1,
Pik3ap1, Pik3c3, Pik3r4, Pim1, Pitx2, Piwil1, Pkd1l3, Pkhd1l1, Pkp2, Pla2g10os, Pla2g5, Plaa, Platr22, Plcb3, Plcd4, Plcl1, Plek2, Plekha1, Plekhg6, Plekhh3, Plin2, Plin3, Plin5, Plk2, Pllp,
Plpp7, Plscr3, Pnliprp2, Pnma8a, Pnp2, Poglut1, Pola1, Poldip2, Polq, Rpa2, Polr2d, Polr2e, Polr2f, Polr3b, Pon3, Pop5, Pou3f4, Pou4f3, Ppara, Ppdpf, Ppfia2, Ppme1, Ppp1ca, Ppp1r1b, Ppp6r1,
Prdm11, Prelid2, Prickle2, Prim1, Prkag2os1, Prkcsh, Prkra, Prokr1, Prokr2, Prorp, Prox1, Prox2, Prpf18, Prpf3, Prpf40a, Prpf40b, Prr13, Prr14, Prr14l, Prr15, Prr16, Prr23a3, Prrt3, Prrt4, Prss37,
Prss40, Prss42, Prss48, Prss50, Prss51, Prss52, Prss55, Prss58, Cap1, Prtg, Prxl2a, Prxl2b, Psma5, Psmd4, Psmd6, Psme1, Psmg1, Psmg3, Ptchd1, Pgf, Ptgs2, Ptpn21, Lars1, Pts, Pus7,
Pxmp4, Pxt1, Pycr1, Pygb, Pyroxd1, Qrfprl, RAB1, Rab11fip3, Rab19, Rab1b, Rab20, Rab23, Rab27a, Rab27b, Rab29, Rab32, Rab39b, Rab3gap2, Rab3ip, Rab5c, Rab9b, Rabggta, Rac1, Rad23a, Rad51ap1,
Rad51ap2, Rad9a, Ramp3, Rap1b, Rap2c, Rasa2, Rasgef1a, Rasgrf2, Rbak, Rbbp6, Rbck1, Rbfa, Rbm12b1, Rbm17, Rbm20, Rbm3os, Rbm44, Rbmxl2, Rbpjl, Rbsn, Rc3h1, Rchy1, Rd3, Rdh11, Rdh12,
Rec114, Reps1, Reps2, Rhbdl3, Rhod, Ric3, Rilpl2, Rims1, Rims4, Rint1, Riok1, Riok3, Ripply2, Rln3, Rnf141, Rnf144a, Rnf182, Rnf185, Rorb, Rpe, Rpl10l, Rpl39l, Rpn2, Rps6ka5, Rps6kb2,
Rptoros, Rrp12, Rrp36, Rsad1, Rsl1, Rsph4a, Rtl8c, Rubcnl, Runx1t1, Rwdd3, Rxrg, Rxylt1, S100a1, Saal1, Sack1d, Sae1, Samd12, Samd14, Sbspon, Scamp1, Scamp5, Scara3, Scrn2, Sct, Sec13,
Sec14l2, Sec24d, Sec61g, Sel1l2, Sema4d, Sema6d, Septin8, Serpinb9, Sertm1, Setmar, Wbp4, Sf3b6, Sfrp4, Sgcd, Sgo2b, Sgta, Sh2d7, Sh3bgrl2, Sh3bp4, Sh3glb2, Shank3, Shcbp1l, Shfl, Shisa2, Shisa3,
Shisa5, Shisal2a, Shisal2b, Shoc2, Shpk, Shroom2, Shroom3, Siah2, Siglecl2, Sik1, Sim2, Simc1, Six6, Skil, Slc15a1, Slc16a12, Slc17a5, Slc17a9, Slc19a3, Slc1a1, Slc22a5, Slc25a17, Slc25a27, Slc26a11, Slc26a5,
Slc29a3, Slc2a10, Slc2a4, Slc2a5, Slc2a6, Slc33a2, Slc34a2, Slc35b2, Slc35f3, Slc36a4, Nat2, Slc38a11, Sat2, Slc38a6, Slc38a7, Slc41a1, Slc41a2, Slc43a3, Slc46a3, Slc49a3, Slc52a3, Slc60a2-ps2, Slc6a20a, Slc6a3, Slc6a7,
Slc7a4, Slc7a7, Slc7a8, Slc9a1, Slc9a2, Slc9b2, Slc9d1, Slco4c1, Slco6b1, Slfn4, Slfn9, Slx9, Smad1, Smap2, Smarcad1, Smarcd1, Smim10l2a, Smim11, Smim23, Smim43, Smim8, Smkr1-ps, Smok2a, Smtnl2, Smug1,
Smyd3, Snai1, Snap25, Snapc3, Snhg10, Snhg11, Snhg17, Snhg4, Snhg7, Snora78, Snord104, Snord55, Snrnp200, Snrnp35, Snrnp70, Sntg1, Snx17, Snx19, Snx2, Snx22, Snx9, Sowahb, Sowahd, Sox14, Sox6,
Sox7, Spag1, Spag16, Spag8, Spata17, Spc24, Spdye4a, Speer3, Speer5-ps1, Spef1, Spef2, Sphkap, Spmip7, Sppl2a, Sprn, Spry4, Spryd4, Sptlc1, Sptlc2, Srcin1, Srek1ip1, Srprb, Srrm4, Srxn1, Ssh1,
Ssh2, Ssh3, Ssr2, Ssr3, St3gal6, St6gal2, St6galnac3, St7, St8sia3os, St8sia4, St8sia6, Stac, Stard4, Stard5, Steap4, Steep1, Stk26, Stk31, Stk32a, Stk32b, Stk35os1, Stk39, Stk4, Stn1, Strn,
Stt3b, Stx5a, Stx8, Stxbp2, Sugp2, Sumo3, Sun3, Surf1, Surf2, Surf6, Suv39h2, Sv2a, Syce3, Syde2, Syn1, Syngr3, Synj1, Sypl1, Syt10, Syt14, Syt16, Syt2, Syt4, Taco1, Tafa2,
Tal1, Taok1, Tap1, Tatdn2, Tbc1d13, Tbce, Tbl2, Tbx20, Tcaf2, Tceal5, Tcim, Tcn2, Tcta, Tctn3, Tdrd5, Tdrkh, Tead4, Tent4b, Tert, Tex16, Tex19.1, Tex2, Tex22, Tex30, Tfb1m,
Tfpi, Tgfbrap1, Tgoln1, Them7, Thoc6, Tial1, Timm29, Timm8a2, Tk1, Tlcd5, Tlr2, Tlr4, Tm9sf5, Tma16, Tma7, Tmbim4, Tmc5, Tmed4, Tmem109, Tmem116, Tmem117, Tmem120a, Tmem129, Tmem131, Tmem139,
Tmem14a, Tmem158, Tmem170, Tmem170b, Tmem179, Tmem196, Tmem205, Tmem214, Tmem221, Tmem269, Tmem37, Tmem50a, Tmem62, Tmem63a, Tmem63c, Tmem64, Tmem68, Tmem74, Tmprss2, Tmsb15b2, Tmub1, Tmx1, Tnfaip6, Tnfrsf11b, Tnfrsf14,
Tnfrsf21, Tnfrsf23, Tnfsf9, Tnk2, Tnrc6a, Tomm34, Tonsl, Topaz1, Tor1b, Tpcn1, Tpd52l2, Tpm2, Trank1, Trappc3, Trdmt1, Trf, Trh, Trib3, Trim11, Trim28, Trim56, Trim69, Trim9, Trio, Trip4,
Trmt10b, Trmt2b, Trp53bp1, Trp53i13, Trpa1, Trps1, Tsc1, Tsn, Tspan14, Tspan2, Tspan31, Ttc1, Ttc19, Ttc22, Ttc38, Ttc39c, Ttc5, Ttll9, Ttpa, Tubb2a, Tube1, Tubg2, Tusc3, Uaca, Uap1l1,
Uba2, Uba6, Ube2a, Ube2dnl1, Ubl3, Ubqln2, Uckl1, Ucp1, Ufsp1, Ufsp2, Unc45a, Unc5b, Unk, Unkl, Uqcc1, Usp10, Usp15, Usp27x, Usp31, Usp53, Utp15, Utp3, Uvssa, Uxs1, Vac14,
Vamp4, Vangl2, Vat1, Vat1l, Vcf2, Vezt, Vgll2, Vma22, Vps28, Vps37c, Vps52, Vrk1, Vrk3, Vstm2a, Vta1, Vti1a, Wasf2, Wbp1l, Wbp2, Wdr1, Wdr17, Wdr31, Wdr46, Wdr72, Wdr74,
Wdr91, Wdtc1, Whamm, Wipi2, Wnt11, Wnt3, Wnt3a, Wnt5a, Wnt9a, Wrap73, Wwc1, Xpnpep3, Xpo1, Xrra1, Yju2, Yju2b, Ypel3, Ypel5, Ythdc2, Ywhaq, Ywhaz, Zbed3, Zbtb14, Zbtb43, Zbtb45,
Zbtb7c, Zbtb8b, Zc2hc1b, Zc3h12c, Zc3h13, Zdhhc1, Zfa-ps, Zfand1, Zfp108, Zfp109, Zfp111, Zfp133-ps, Zfp169, Zfp184, Zfp229, Zfp28, Zfp286, Zfp292, Zfp317, Zfp334, Zfp354a, Zfp354c, Zfp37, Zfp385a, Zfp389,
Zfp410, Zfp414, Zfp418, Zfp444, Zfp454, Zfp455, Zfp457, Zfp458, Zfp459, Zfp473, Zfp488, Zfp53, Zfp553, Zfp558, Zfp563, Zfp575, Zfp595, Zfp607a, Zfp61, Zfp619, Zfp641, Zfp655, Zfp658, Zfp661, Zfp677,
Zfp7, Zfp712, Zfp729a, Zfp738, Zfp759, Zfp760, Zfp773, Zfp775, Zfp780b, Zfp786, Zfp799, Zfp804a, Zfp810, Zfp82, Zfp820, Zfp850, Zfp871, Zfp872, Zfp873, Zfp874a, Zfp92, Zfp93, Zfp933, Zfp935, Zfp938,
Zfp939, Zfp940, Zfp946, Zfp948, Zfp953, Zfp959, Zfp964, Zfp994, Zfr, Zfr2, Zfyve1, Zic3, Zim1, Zkscan16, Zkscan5, Zkscan6, Zmat2, Zmat4, Zranb2, Zscan5b, Zswim5, Zswim9, Zup1, Zyg11a
